Gene set: Tucker syndrome
Species: Homo sapiens
Database: Enrichr library Rare Diseases AutoRIF ARCHS4 Predictions
Set type: genes associated with a disease
Resource: https://amp.pharm.mssm.edu/geneshot/

Genes (200):
A1BG, ABCB11, ABCB4, ABCG5, ABCG8, ACOT12, ACOX2, ACSM2A, ACSM2B, ACSM5, ACVR1B, ADH1A, ADH1C, ADH4, ADH6, AFM, AGXT, AGXT2, AKR1C4, ALB, ALDH4A1, AMBP, AMDHD1, ANG, ANGPTL3,
AOX1, APCS, APOA5, APOC1, APOC2, APOC3, APOC4-APOC2, APOF, APOH, ARG1, ARHGEF10L, ARHGEF11, ASGR2, ATRN, ATXN7L3, BAAT, BHMT, BHMT2, C2, C3, C3P1, C4A, C4B, C4BPA, C6,
C8A, C8B, C9, CFB, CFH, CFHR1, CFHR2, CFHR3, CFHR4, CFHR5, CPB2, CYP27A1, CYP2A6, CYP2C18, CYP2C8, CYP2C9, CYP2D6, CYP2E1, CYP4A11, CYP4A22, CYP4F2, CYP4F3, CYP8B1, DPYS, EHHADH,
ENTPD5, EPHX1, F11, F12, F13B, F2, F5, F7, F9, FCN2, FGA, FGB, FGG, FGL1, FMO3, FTCD, G6PC1, GATM, GBP7, GCKR, GJB1, GLYAT, GLYATL1, GLYCTK, GNMT,
GRAMD4, GYS2, H6PD, HABP2, HAO1, HAO2, HGD, HGFAC, HP, HPD, HPN, HPR, HPX, HRG, HSD17B6, HTT, IGF2R, INHBC, ITIH1, ITIH3, ITIH4, KNG1, LDHD, LPA, LRG1,
MAOB, MASP2, MAT1A, MBL2, MGRN1, MST1, MTND4P20, NAT2, NR1H4, NR1I2, OGDHL, ORM1, ORM2, OTC, PAH, PC, PCK1, PCK2, PGLYRP2, PLEKHM2, PLG, PLGLB2, PON1, POR, PPP3R1,
PPP6R2, PROC, PRODH2, RBP5, RGN, RP4-608O15.3, RP5-966M1.6, RXRA, SAA4, SBF1, SDS, SEC16B, SELENOP, SERPINA1, SERPINA4, SERPINC1, SERPINF2, SERPING1, SHMT1, SIRPA, SLC10A1, SLC17A4, SLC22A1, SLC22A7, SLC25A18,
SLC25A47, SLC28A1, SLC2A2, SLC38A3, SLCO1B1, SLCO2B1, SRCAP, TAOK2, TAT, TDO2, TF, TMEM127, TMEM63B, TMPRSS6, TPCN1, UBR4, UGT1A3, UGT1A4, UGT2B10, UGT2B4, UGT2B7, UROC1, VTN, ZNF592, ZSWIM8
